quinone biosynthetic process (GO:1901663)
Caenorhabditis elegans, WormEnrichr library GO Biological Process AutoRIF Predicted zscore

Set type: genes predicted for the term from their co-expression with genes already linked to it

Genes (200):
aap-1 abu-3 acl-11 acr-5 acr-6 adss-1 atl-1 B0511.12 bath-11 bath-14 bath-34 C03A7.2 C03E10.3 C06C3.3 C06G3.4 C09D4.4 C16C8.21 C17H12.7 C18H2.2 C33E10.4 C34C12.1 C36E8.4 C39F7.1 C47E8.3 C52A11.3
C53A5.11 cah-1 cal-7 catp-6 CC8.2 ced-5 ckk-1 cls-2 D1007.10 daf-2 dct-10 ddb-1 dgk-4 dhc-1 dos-3 duo-2 efk-1 eipr-1 exp-1 F01F1.3 F01G4.4 F09E5.10 F09E5.12 F16B4.6 F22E5.13
F25B4.3 F25H2.12 F32B5.6 F36G9.4 F42A6.6 F44E5.5 F54B3.1 F55A3.2 F58D5.9 F59A1.11 F59E12.6 fbxa-10 fbxa-118 fbxa-94 fnip-2 frm-10 frm-4 frpr-19 frpr-21 gcs-1 glb-24 gop-1 gro-1 H16D19.5 hsp-110
hsp-16.41 hsp-16.48 hsp-16.49 hsp-70 hum-2 ikke-1 ipla-6 jmjd-4 jnk-1 K01A11.3 K02A6.3 K02D10.4 K03B4.1 K03H1.11 K06B9.4 K09H11.9 K10C3.5 K11H12.9 kel-1 lact-4 let-363 lgc-31 lst-6 M03D4.5 mak-1
mec-14 mef-2 met-2 micu-3 mml-1 mnk-1 mod-5 mtm-1 mtm-6 nca-2 nhr-105 nhr-182 nhr-20 nhr-88 npr-14 nra-1 nurf-1 oga-1 osgn-1 osm-3 pde-2 pdxk-1 phka-1 phkb-1 polq-1
R05D3.12 R06C1.6 R107.5 rec-1 rfs-1 rgs-4 ric-7 rpi-2 rrf-2 rrf-3 scp-1 ser-3 shpk-1 smg-3 snpc-1.4 sosi-1 srbc-58 srw-78 srz-4 T04C9.1 T05B11.7 T05C12.8 T05C3.2 T07F8.1 T08D2.2
T08D2.3 T21H3.5 T28B11.1 T28D9.11 T28F4.4 tbc-8 tent-5 tra-2 trr-1 ttll-12 ubr-4 unc-16 unc-26 vps-51 vps-8 W03F9.1 W06A11.4 WBGene00013922 wdr-23 xrep-4 Y105C5A.21 Y34D9A.8 Y37H9A.2 Y40B10A.9 Y41D4B.15
Y43B11AR.3 Y43F8B.2 Y46G5A.6 Y47H9C.9 Y49A3A.3 Y52B11A.11 Y53F4B.12 Y54E10A.11 Y54G2A.21 Y54G2A.40 Y57A10A.37 Y57A10A.4 Y57E12AL.3 Y57G11C.18 Y61A9LA.12 Y71G12B.31 Y73B3A.2 Y73F8A.37 Y79H2A.4 ZC239.6 ZK1248.17 ZK1307.7 znf-236 znfx-1 ztf-17
